# PMC5012964 F3

Organism: Homo sapiens
Source: Enrichr library PFOCR Pathways 2023
Set type: genes read from a pathway figure of a published paper
Resource: https://pfocr.wikipathways.org/

Genes (12):
HSD3B6, CYP11B2, HSD17B3, CYP11A1, CYP21A2, HSD17B2, HSD3B1, CYP17A1, CYP11B1, CYP21A1, HSD3B3, HSD3B2

Study: PMC5012964
